Organism: Rattus norvegicus
Source: Rat Genome Database disease ontology annotations
Further genes annotated only to more specific terms: 447
Evidence codes: IDA direct assay; IEP expression pattern; IMP mutant phenotype; ISO sequence orthology

Genes annotated directly (21):
- Bdnf (brain-derived neurotrophic factor): IEP PMID:10837897; IEP PMID:14604765 | sexual dimorphism, IEP PMID:18652597
- Cartpt (CART prepropeptide): ISO from CTD PMID:22823101
- Casp8 (caspase 8): treatment, IEP PMID:30118883
- Cd4 (Cd4 molecule): sexual dimorphism, IEP PMID:8214423; IEP PMID:9744851
- Crh (corticotropin releasing hormone): sexual dimorphism, IEP PMID:8977428
- Fos (Fos proto-oncogene, AP-1 transcription factor subunit): IEP PMID:9731567
- Jun (Jun proto-oncogene, AP-1 transcription factor subunit): IEP PMID:9731567
- Ngf (nerve growth factor): IEP PMID:10837897; IEP PMID:14604765; IEP PMID:18652597; 2 more
- Ngfr (nerve growth factor receptor): IEP PMID:15188276; IEP PMID:15188277
- Nr3c1 (nuclear receptor subfamily 3, group C, member 1): ISO PMID:16325017
- Ntf3 (neurotrophin 3): IEP PMID:18652597
- Ntrk1 (neurotrophic receptor tyrosine kinase 1): IEP PMID:15188276; IEP PMID:15188277
- Ntrk2 (neurotrophic receptor tyrosine kinase 2): IEP PMID:15188276; IEP PMID:15188277
- Ntrk3 (neurotrophic receptor tyrosine kinase 3): IEP PMID:15188276; IEP PMID:15188277
- Oprk1 (opioid receptor, kappa 1): treatment, IDA PMID:20962231
- Pnoc (prepronociceptin): treatment, IMP PMID:12818717
- Pomc (proopiomelanocortin): sexual dimorphism, IEP PMID:8977428
- Slc2a1 (solute carrier family 2 member 1): IDA PMID:26821293
- Slc7a11 (solute carrier family 7 member 11): IDA PMID:25619881
- Tlr2 (toll-like receptor 2): treatment, ISO PMID:26226164
- Tlr4 (toll-like receptor 4): treatment, ISO PMID:26226164

Shown not to apply (1):
Tph2

Disease: Alcohol-Related Disorders
Disorders related to or resulting from abuse or mis-use of alcohol.
Identifier: DOID:9004354
Synonyms: Alcohol-Related Disorder
Parent terms: is a substance-related disorder
Child terms with annotated genes: alcohol dependence (134); alcohol-associated liver disease (165); alcoholic cardiomyopathy (11); alcohol use disorder (187); Wernicke encephalopathy (3); alcoholic pancreatitis (6); Alcoholic Intoxication (16); alcohol withdrawal syndrome (47); Alcohol-Induced Sudden Cardiac Failure (1); Binge Drinking (72); Acute Alcohol Sensitivity (2); Alcohol-Induced Disorders, Nervous System (64); Alcohol Amnestic Disorder (2); Alcohol Myopathy (1)
